# cell differentiation variant

Organism: Caenorhabditis elegans
Source: WormEnrichr library Phenotype GeneRIF Predicted zscore
Set type: genes predicted for the term from their co-expression with genes already linked to it

Genes (200):
inx-2, exc-9, epc-1, lnp-1, ceh-20, bet-2, F22B5.10, T07A9.15, pqn-21, cht-1, C40A11.2, fox-1, swan-2, unc-130, F54E7.9, snr-3, T23C6.4, mrg-1, mig-13, efhd-1, ZK484.3, Y73B6BL.12, Y69A2AR.28, ostf-4, swsn-7,
skr-20, lsy-22, cdc-25.2, Y41E3.8, lgg-1, T26C12.3, hel-1, snu-13, R08B4.3, sdn-1, ceh-86, ZK1053.4, faxc-1, Y82E9BR.17, flwr-1, nova-1, E02D9.1, mig-2, dhhc-1, F33E2.5, cyd-1, kal-1, dpff-1, dpy-27, let-607,
M01B2.10, cdl-1, cst-1, F59C12.3, R10E4.1, C08B11.9, lin-66, C39B5.2, K04B12.2, F25H2.4, C09E7.4, C05D9.7, AH9.3, nbet-1, W09G3.8, ceh-58, inx-3, mdt-18, sys-1, hsb-1, pqn-53, cdt-1, F20C5.6, T23F11.4, bath-9,
ZK512.1, C08F1.10, ife-4, spig-12, tsp-21, F53B3.5, eya-1, C16H3.3, Y49F6C.2, unc-84, sorf-1, atp-4, hrpa-1, EEED8.2, fbxc-51, cav-1, ZK930.6, dpy-30, selt-1.1, hil-2, F09C8.2, C35E7.5, goa-1, T05H10.4, irx-1,
Y119C1B.10, hil-3, rpl-41.1, attf-2, his-72, C40A11.4, T28D9.1, nuaf-6, tbx-2, D1046.18, C06E1.1, hlh-2, mls-2, lido-9, asd-1, his-24, cks-1, T09B4.5, C06A6.2, Y48G1C.12, R02D5.1, T07A9.12, C40A11.3, T28A11.22, F48F7.6,
T23F2.5, T24B8.3, ntl-2.1, C56E6.2, F31E8.4, W04A8.4, elb-1, gna-1, rpb-6, F38B7.3, lmp-1, flcn-1, bath-38, cTel55X.1, pbrm-1, bra-1, T05H4.11, dct-1, ubc-3, lsy-2, syx-3, hmg-1.1, arf-1, Y17G9B.2, Y39A1A.3,
sex-1, hmg-11, elof-1, F54D5.5, chdp-1, F46E10.2, die-1, F58H1.5, F52D10.2, Y65A5A.1, gldi-4, skr-21, snr-1, lsm-3, mag-1, gnrr-2, hmg-1.2, cec-1, rsp-4, sam-4, htz-1, atf-6, mec-8, fkb-2, F13C5.2,
pen-2, C02F5.12, C40A11.6, T28F4.1, EEED8.15, lbp-1, top-1, hlh-14, rnp-2, unc-62, T22C8.3, copz-1, sto-1, Y48A6B.3, rabr-1, ash-2, bir-1, atz-1, rpb-7, rsp-6, R11G1.7, arx-6, nra-3, mnp-1, rsp-2
